Organism: Rattus norvegicus
Source: Gene Ontology annotations
Aspect: molecular function
Evidence codes: IBA biological aspect of ancestor; IEA electronic annotation; IPI physical interaction; ISO sequence orthology

Genes annotated directly (9):
- Apcdd1 (APC down-regulated 1): enables, IEA; IBA; ISO
- Apcdd1l (APC down-regulated 1 like): enables, IEA
- Fzd2 (frizzled class receptor 2): enables, IBA
- Fzd4 (frizzled class receptor 4): enables, IPI with RGD:736431 PMID:18302287; IBA; IEA; ISO
- Fzd5 (frizzled class receptor 5): enables, IPI with Wnt7a PMID:18567805; IEA; IBA; ISO
- Musk (muscle associated receptor tyrosine kinase): enables, IBA
- Sfrp4 (secreted frizzled-related protein 4): enables, IPI with Wnt7a PMID:18567805; IBA; ISO
- Sfrp5 (secreted frizzled-related protein 5): enables, IBA
- Wls (Wnt ligand secretion mediator): enables, IEA; IBA; ISO

Genes annotated directly: enables, IEA; ISO (4):
- Ptpro (protein tyrosine phosphatase, receptor type, O)
- Lrp6 (LDL receptor related protein 6)
- Lrp5 (LDL receptor related protein 5)
- Reck (reversion-inducing-cysteine-rich protein with kazal motifs)

Genes annotated directly: enables, ISO (8):
- Ror1 (receptor tyrosine kinase-like orphan receptor 1)
- Ror2 (receptor tyrosine kinase-like orphan receptor 2)
- Frzb (frizzled-related protein)
- Cripto (cripto, EGF-CFC family member)
- Sfrp1 (secreted frizzled-related protein 1)
- Trabd2b (TraB domain containing 2B)
- Ryk (receptor-like tyrosine kinase)
- Cthrc1 (collagen triple helix repeat containing 1)

Genes annotated directly: enables, IBA; IEA; ISO (5):
- Fzd3 (frizzled class receptor 3)
- Fzd6 (frizzled class receptor 6)
- Fzd7 (frizzled class receptor 7)
- Fzd8 (frizzled class receptor 8)
- Sfrp2 (secreted frizzled-related protein 2)

Genes annotated directly: enables, IBA; ISO (4):
Fzd10, Fzd1, Fzd9, Porcn

GO term: Wnt-protein binding
Binding to a Wnt-protein, a secreted growth factor involved in signaling.
Identifier: GO:0017147
Parent terms: is a protein binding
